microRNA set: Somatotropinoma
Species: Homo sapiens
Database: miEAA, HMDD precursor

microRNAs (1):
hsa-mir-34a
